microRNA set: GNB3
Species: Homo sapiens
Database: miEAA, miRTarBase mature

microRNAs (1):
hsa-miR-26b-5p
